5637_cell
Homo sapiens, Enrichr library Jensen TISSUES

Set type: genes or proteins expressed in a tissue or cell type
Resource: http://tissues.jensenlab.org/

Genes (11):
- RTKN2 (rhotekin 2)
- UCA1 (urothelial cancer associated 1)
- HSA-MIR-449C-5P
- TRMT6 (tRNA methyltransferase 6 non-catalytic subunit)
- IL3 (interleukin 3)
- CSF3 (colony stimulating factor 3)
- PCAT1 (prostate cancer associated transcript 1)
- HSA-MIR-708-5P
- SCHLAP1 (SWI/SNF complex antagonist associated with prostate cancer 1)
- TRMT61A (tRNA methyltransferase 61A)
- MCM10 (minichromosome maintenance 10 replication initiation factor)
